protein binding (part 13 of 61)
Homo sapiens, Gene Ontology annotations

Binding to a protein.

Identifier: GO:0005515
Synonyms: protein amino acid binding
Parent terms: is a binding
Child terms with annotated genes: SNARE binding (98); opsonin binding (21); complement binding (25); farnesylated protein binding (1); G-protein alpha-subunit binding (31); fibronectin binding (29); p53 binding (71); opsin binding (5); dystroglycan binding (12); signaling receptor binding (1356); calmodulin binding (123); lamin binding (17); profilin binding (12); beta-catenin binding (105); cytoskeletal protein binding (962); transcription factor binding (592); Wnt-protein binding (31); growth factor binding (128); enzyme binding (2112); protein domain specific binding (603); cytokine binding (142); clathrin binding (47); cyclin binding (32); hemoglobin binding (9); GTP-dependent protein binding (24); beta-2-microglobulin binding (11); kininogen binding (2); heat shock protein binding (133); translation initiation factor binding (33); G-protein beta-subunit binding (24); G-protein gamma-subunit binding (2); haptoglobin binding (2); ubiquitin-like protein binding (112); copper-dependent protein binding (2); GTPase activating protein binding (12); apolipoprotein binding (18); very-low-density lipoprotein particle binding (5); inhibin binding (4); nodal binding (6); co-receptor binding (13); histone binding (172); identical protein binding (2226); X11-like protein binding (1); ATP-dependent protein binding (7); SMC family protein binding (1); laminin binding (25); proteoglycan binding (40); angiostatin binding (4); phosphatidylinositol 3-kinase binding (27); insulin binding (5); insulin receptor substrate binding (13); transmembrane transporter binding (148); S100 protein binding (14); alpha-catenin binding (11); gamma-catenin binding (12); dynein light chain binding (9); dynein heavy chain binding (14); dynein intermediate chain binding (37); TRAIL binding (5); SMAD binding (79)
Aspect: molecular function
Further genes annotated only to more specific terms: 1014
Evidence codes: IDA direct assay; IMP mutant phenotype; IPI physical interaction; ISS sequence or structural similarity; TAS traceable author statement

Genes annotated directly, continued:
- IDI1: enables, IPI with ZNF655 PMID:32296183
- UBXN2A: enables, IPI with VCP PMID:21900206; IPI with HSPA9 PMID:24625977; IPI with CHRNA3, VCP, STUB1 PMID:26265139; IPI with HSPA9 PMID:26634371; 12 more
- BNIP2: enables, IPI with BNIP3L PMID:10381623; IPI with UniProtKB:P03247 PMID:10381623; IPI with BCL2 PMID:10381623; IPI with FRK PMID:21516116; 53 more
- BNC2 (basonuclin zinc finger protein 2): enables, IPI with LMO1 PMID:32296183
- NUP133: enables, IPI with NUP107 PMID:11564755; IPI with NUP98 PMID:15146057; IPI with SEC13 PMID:15146057; IPI with NUP107 PMID:15146057; 19 more
- TRAPPC13: enables, IPI with TRAPPC3 PMID:21453443; IPI with TRAPPC2L PMID:21453443; IPI with TRAPPC8 PMID:21453443; IPI with TRAPPC2L PMID:33961781
- RAB3D: enables, IPI with RABIF PMID:32296183; IPI with SYTL4 PMID:32296183; IPI with RAB3IP PMID:32296183; IPI with VRTN PMID:32296183
- HPS5: enables, IPI with HPS6 PMID:25189619; IPI with UniProtKB:A0A0H3NFP4 PMID:31611645
- NUDT15: enables, IPI with PCNA PMID:19419956; IPI with GABARAPL2 PMID:32296183
- SNX1: enables, IPI with SNX2 PMID:11102511; IPI with VPS35 PMID:11102511; IPI with TGFBR1 PMID:11278302; IPI with ACVR2B PMID:11279102; 58 more
- NFIB (nuclear factor I B): enables, IPI with NFIC PMID:25258084; IPI with NFIC PMID:33961781; IPI with NFIC PMID:35140242
- RGS19: enables, IPI with ALPP PMID:32296183; IPI with PSMA1 PMID:32296183; IPI with OTX1 PMID:32296183; IPI with HOXA1 PMID:32296183; 9 more
- TXNRD1: enables, IPI with ESR1 (occurs in nucleus) PMID:15199063; IPI with ESR2 (occurs in nucleus) PMID:15199063; IPI with CAV1 PMID:19820694; IPI with PDIA6 PMID:33961781; 1 more
- IKZF2: enables, IPI with UniProtKB:P09022 (occurs in nucleus) PMID:23088713; IPI with AQP1 PMID:25416956; IPI with CTBP2 PMID:25416956; IPI with LONRF1 PMID:25416956; 1 more
- DHPS: enables, IPI with EIF5A PMID:14622290; IPI with EIF5A2 PMID:14622290; IPI with RPL9 PMID:16189514; IPI with NUDT18 PMID:16189514; 35 more
- SCNN1G: enables, IPI with NEDD4L PMID:11244092; IPI with SCNN1A PMID:16423824; IPI with SCNN1A PMID:21775436; IPI with PCSK9 PMID:22493497
- HROB: enables, IPI with MCM8 PMID:31467087; IPI with MAPRE3 PMID:32296183
- KDM5C: enables, IPI with REST PMID:17468742; IPI with UniProtKB:P03122 PMID:20133580
- SIRT6 (sirtuin 6): enables, IPI with RELA PMID:19135889; IPI with MYC PMID:23217706; IPI with SMARCA5 PMID:23911928
- ANKK1: enables, IPI with YEATS4 PMID:32296183; IPI with CHN1 PMID:32296183; IPI with CHN2 PMID:32296183; IPI with CATSPERT PMID:32296183; 5 more
- SH3GL2: enables, IPI with UniProtKB:O35674 PMID:10531379; IPI with UniProtKB:O88839 PMID:10531379; IPI with ADAM9 PMID:10531379; IPI with ADAM15 PMID:10531379; 30 more
- QPCT: enables, IPI with UBQLN2 PMID:32296183; IPI with FRAS1 PMID:33961781; IPI with FRAS1 PMID:40205054
- RPL6: enables, IPI with MAP3K14 PMID:14743216; IPI with MAP3K14 PMID:31980649
- FAM199X: enables, IPI with WDR5 PMID:27705803; IPI with WDR5 PMID:32296183; IPI with WDR5 PMID:33961781
- ARID1A: enables, IPI with SMARCA4 PMID:11780067; IPI with SMARCA4 PMID:11988099; IPI with SMARCA2 PMID:12200431; IPI with SMARCA4 PMID:12200431; 15 more
- CDC42: enables, IPI with FLNA PMID:10051605; IPI with TNK2 PMID:10360579; IPI with BCAR1 PMID:10587647; IPI with UniProtKB:Q6P5Z4 PMID:10587647; 121 more
- SMPD1 (sphingomyelin phosphodiesterase 1): enables, IPI with SORT1 PMID:16787399; IPI with CASP7 PMID:21157428
- PIK3CA: enables, IPI with APPL1 PMID:10490823; IPI with PIK3R1 PMID:16043515; IPI with PIK3IP1 PMID:17475214; IPI with PIK3R1 PMID:18079394; 45 more
- GFER: enables, IPI with BNIPL PMID:12681488; IPI with CHCHD4 PMID:23676665; IPI with PLEKHF2 PMID:25416956; IPI with UniProtKB:P0DTD1-PRO_0000449628 PMID:32353859; 2 more
- RPS6KC1: enables, IPI with PRDX3 PMID:15750338; IPI with DENND6A PMID:25852190; IPI with VDR PMID:32296183; IPI with DENND6A PMID:33961781
- LTA4H: enables, IPI with TINF2 PMID:21044950
- CSTF3: enables, IPI with CPSF1 PMID:7590244
- C1GALT1: enables, IPI with C1GALT1C1 PMID:21496458
- PSEN1: enables, IPI with RPL10 PMID:10508860; IPI with UBQLN1 PMID:11076969; IPI with APP PMID:11083918; IPI with UniProtKB:P98084 PMID:11083918; 64 more
- MRPL22: enables, IPI with GLP1R PMID:23864651
- NUF2: enables, IPI with NDC80 (occurs in Ndc80 complex) PMID:14699129; IPI with NDC80 (occurs in Ndc80 complex) PMID:15961401; IPI with EXOC1 PMID:17043677; IPI with NDC80 (occurs in Ndc80 complex) PMID:17129783; 12 more
- SERPINA1: enables, IPI with UniProtKB:P00760 PMID:11057674; IPI with UniProtKB:P00760 PMID:12860985; IPI with KLK6 PMID:12878203; IPI with UniProtKB:P71213 PMID:15271889; 16 more
- BNIP3: enables, IPI with BNIP3L PMID:10381623; IPI with UniProtKB:P03247 PMID:10381623; IPI with BCL2 PMID:10381623; IPI with BOK PMID:15868100; 80 more
- LAMTOR3 (late endosomal/lysosomal adaptor, MAPK and MTOR activator 3): enables, IPI with LAMTOR2 PMID:20381137; IPI with LAMTOR2 PMID:21516116; IPI with LAMTOR2 PMID:21988832; IPI with LAMTOR1 PMID:22980980; 21 more
- CEACAM8: enables, IPI with CEACAM1 PMID:11994468; IPI with CEACAM1 PMID:21982860; IPI with CEACAM6 PMID:21982860; IPI with CEACAM6 PMID:26483485; 4 more
- ADGRG5: enables, IPI with RAMP1 (occurs in plasma membrane) PMID:39083597; IPI with RAMP2 (occurs in plasma membrane) PMID:39083597; IPI with RAMP3 (occurs in plasma membrane) PMID:39083597
- IFNA14: enables, IPI with UniProtKB:Q6FHY5 PMID:32296183
- KCNF1 (potassium voltage-gated channel modifier subfamily F member 1): enables, IPI with ALOX15B PMID:32296183; IPI with FARS2 PMID:32296183; IPI with TSPO PMID:32296183; IPI with MCL1 PMID:32296183; 4 more
- GHITM: enables, IPI with UniProtKB:Q6PDS3 PMID:21903422; IPI with CDH13 PMID:28514442; IPI with PGRMC2 PMID:32296183; IPI with FXYD3 PMID:32296183; 13 more
- ZNF688: enables, IPI with UniProtKB:A0A087WZT3 PMID:32296183; IPI with POLR1C PMID:32296183; IPI with PHF1 PMID:32296183; IPI with NCK2 PMID:32296183; 38 more
- RAET1G: enables, IPI with KLRK1 PMID:15240696; IPI with UniProtKB:O54709 PMID:18544572; IPI with KLRK1 PMID:19424970; IPI with KLRK1 PMID:19658097
- FAM114A2 (family with sequence similarity 114 member A2): enables, IPI with KIR3DL1 PMID:28514442; IPI with UniProtKB:C9JJ79 PMID:32296183; IPI with NDUFV2 PMID:32296183; IPI with PTPN9 PMID:32296183; 8 more
- ATG9B: enables, IPI with OTX1 PMID:32296183; IPI with HOXA1 PMID:32296183
- GPD1L: enables, IPI with SLAMF8 PMID:33961781
- PRKAR2A: enables, IPI with AKAP3 PMID:11278869; IPI with UniProtKB:P03259-2 PMID:11414803; IPI with PRKACA, AKAP14 PMID:12475942; IPI with AKAP14 PMID:12475942; 24 more
- ACADVL (acyl-CoA dehydrogenase very long chain): enables, IPI with TAF1B PMID:32296183
- FBXO33: enables, IPI with SKP1 PMID:16797541; IPI with YBX1 PMID:16797541; IPI with CUL1 PMID:16797541; IPI with CUL1 PMID:21145461; 4 more
- RELB: enables, IPI with NFKB1 PMID:14743216; IPI with NFKB2 PMID:14743216; IPI with RELA PMID:14743216; IPI with SMARCC1 PMID:14743216; 12 more
- GRAMD4: enables, IPI with TACC2 PMID:32296183; IPI with GADD45G PMID:32296183; IPI with CATSPERT PMID:32296183; IPI with CCDC146 PMID:32296183; 7 more
- ALAS1: enables, IPI with DUSP19 PMID:21516116; IPI with EP400 PMID:21516116; IPI with POLDIP2 PMID:21516116; IPI with WIPF1 PMID:25416956; 54 more
- RNF170 (ring finger protein 170): enables, IPI with PSMA6 PMID:25416956; IPI with HACD1 PMID:32296183; IPI with UPK2 PMID:32296183; IPI with SGTA PMID:32296183; 8 more
- ZNF777: enables, IPI with FSD2 PMID:32296183; IPI with CLK3 PMID:32296183; IPI with KRTAP10-9 PMID:32296183; IPI with IL16 PMID:32296183; 5 more
- CENPS: enables, IPI with CENPX PMID:20347429; IPI with FANCM PMID:20347429; IPI with FAAP24 PMID:20347429; IPI with CENPX PMID:22304917; 7 more
- FNBP4: enables, IPI with HTT PMID:17500595
- FCMR: enables, IPI with UniProtKB:P01871-1 PMID:36949194; IPI with UniProtKB:P01871-2 PMID:36949194
- MLLT11: enables, IPI with TCF7 PMID:26079538; IPI with S100B PMID:28514442; IPI with S100B PMID:33961781; IPI with TRIL PMID:35253622
- HDAC4: enables, IPI with YWHAB PMID:10869435; IPI with KPNA2 PMID:10869435; IPI with YWHAE PMID:10869435; IPI with YWHAB PMID:10958686; 121 more
- MEGF11: enables, IPI with NUFIP2 PMID:32296183
- CLVS2: enables, IPI with TACC2 PMID:32296183; IPI with GSTZ1 PMID:32296183; IPI with MYH7 PMID:32296183; IPI with GYS1 PMID:32296183; 14 more
- CRYGB: enables, IPI with CRYGC PMID:28514442; IPI with CRYGC PMID:33961781
- TULP3: enables, IPI with UniProtKB:P12520 PMID:22190034; IPI with PSTPIP1 PMID:25416956; IPI with MAGEA6 PMID:25416956; IPI with KRTAP10-5 PMID:25416956; 20 more
- FIRRM: enables, IPI with FIGNL1 PMID:26496610; IPI with P4HA3 PMID:32296183; IPI with PPP1CC PMID:34260926; IPI with PLK1 PMID:34260926; 5 more
- ERICH1: enables, IPI with MTG1 PMID:32296183
- NCK2: enables, IPI with EGFR PMID:10026169; IPI with SOS1 PMID:10026169; IPI with PAK1 PMID:10026169; IPI with PKN2 PMID:10026169; 213 more
- CNOT1: enables, IPI with CNOT2 PMID:10637334; IPI with CNOT8 PMID:10637334; IPI with CNOT3 PMID:16778766; IPI with CNOT2 PMID:16778766; 44 more
- UBE3B: enables, IPI with MYL12B PMID:33961781
- FAM168A: enables, IPI with SS18L1 PMID:21516116; IPI with AKT1, MT1X PMID:23251525; IPI with RBFOX1 PMID:24722188; IPI with POLB PMID:25260657; 83 more
- SEPHS1: enables, IPI with SEPHS1 PMID:20471958; IPI with ZBTB25 PMID:21516116; IPI with ZBTB25 PMID:25416956; IPI with QRICH1 PMID:25416956; 10 more
- PPP1CB: enables, IPI with PPP1R12A, PPP1R12B PMID:11067852; IPI with BRCA1 PMID:17511879; IPI with PPP1R16B PMID:18586956; IPI with TRIM28 PMID:20424263; 70 more
- PLEKHA8P1 (pleckstrin homology domain containing A8 pseudogene 1): enables, IPI with PLEKHA8 PMID:28514442; IPI with PLEKHA8 PMID:33961781
- TULP1: enables, IPI with NCK1 PMID:17474147
- DCUN1D2: enables, IPI with UBE2M, UBE2F PMID:23201271; IPI with RBX1, CUL1, CUL2, CUL3 PMID:26906416
- PDCD4: enables, IPI with RPLP1 PMID:12054647; IPI with RPL5 PMID:12054647; IPI with RPS13 PMID:12054647; IPI with EIF4G1 PMID:12054647; 15 more
- BAHD1: enables, IPI with KHDRBS3 PMID:16189514; IPI with TRAF2 PMID:16189514; IPI with DVL3 PMID:16189514; IPI with MDFI PMID:16189514; 73 more
- CCDC33: enables, IPI with HOOK2 PMID:16189514; IPI with RAD51D PMID:25910212; IPI with GRN PMID:25910212; IPI with MLH1 PMID:25910212; 6 more
- TMEM233: enables, IPI with SCN9A PMID:37117223
- CSF1R: enables, IPI with CSF1 PMID:22153499; IPI with CSF1 PMID:22483114; IPI with IL34 PMID:22483114; IPI with CSF1 PMID:22902366; 5 more
- TNFRSF11B (TNF receptor superfamily member 11b): enables, IPI with TNFSF11 PMID:22664871; IPI with HTT PMID:32814053; IPI with PSEN1 PMID:32814053
- CSN2: enables, IPI with FHL2 PMID:31515488; IPI with FHL2 PMID:32296183; IPI with UBQLN2 PMID:32296183
- TRIM28: enables, IPI with UniProtKB:P23198 PMID:10330177; IPI with CBX5 PMID:10330177; IPI with UniProtKB:P83917 PMID:10330177; IPI with CBX3 PMID:10330177; 67 more
- DOCK5 (dedicator of cytokinesis 5): enables, IPI with CRK PMID:19004829; IPI with CRKL PMID:19004829; IPI with CRK PMID:31980649; IPI with DOCK1 PMID:32203420; 2 more
- TMEM45B: enables, IPI with TMEM218 PMID:32296183; IPI with SMIM1 PMID:32296183; IPI with CYB561D2 PMID:32296183; IPI with TNFRSF10C PMID:32296183; 34 more
- FANCB: enables, IPI with FAAP100 PMID:17396147
- HAP1: enables, IPI with HTT (occurs in cytoplasm) PMID:18192679; IPI with HTT PMID:20515468; IPI with ATXN3 (occurs in inclusion body) PMID:21386698; IPI with AHI1 PMID:23532844; 27 more
- ZC3H11D: enables, IPI with GOLGA2 PMID:25416956; IPI with GAPDHS PMID:28514442; IPI with GOLGA2 PMID:31515488; IPI with GOLGA2 PMID:32296183; 1 more
- HACD2: enables, IPI with BCAP31 (occurs in endoplasmic reticulum) PMID:15024066; IPI with TECR (occurs in nucleus) PMID:25416956; IPI with TECR (occurs in nucleus) PMID:30021884; IPI with SMIM1 PMID:32296183; 7 more
- DENND2A: enables, IPI with SH3KBP1 PMID:32296183
- MICU2: enables, IPI with MICU1 PMID:24560927; IPI with MICU1 PMID:26387864; IPI with MICU1 PMID:28615291; IPI with MICU1 PMID:32494073; 2 more
- GNAO1: enables, IPI with HTT PMID:17500595; IPI with CALR PMID:32814053; IPI with ABCD3 PMID:32814053; IPI with DLST PMID:32814053; 10 more
- UNC5CL: enables, IPI with CYSRT1 PMID:32296183; IPI with PGAM1 PMID:32296183; IPI with KRTAP6-1 PMID:32296183; IPI with KRTAP13-2 PMID:32296183; 2 more
- OOSP2: enables, IPI with SNCA PMID:32814053; IPI with HTT PMID:32814053; IPI with PSEN1 PMID:32814053
- KRTAP19-7: enables, IPI with DAB1 PMID:25416956; IPI with VAC14 PMID:25416956; IPI with CAMK2B PMID:25416956; IPI with RBPMS PMID:25416956; 91 more
- ADGRA2: enables, IPI with DLG1 PMID:15021905; IPI with DLG1 PMID:24550280; IPI with CCNDBP1 PMID:32296183; IPI with GRID2IP PMID:36115835; 17 more
- IGFLR1: enables, IPI with IGFL1 PMID:21454693; IPI with IGFL2 PMID:21454693; IPI with IGFL3 PMID:21454693
- BMI1: enables, IPI with RING1 PMID:15386022; IPI with RNF2 PMID:15386022; IPI with RNF2 PMID:16710298; IPI with CBX4 PMID:17332741; 82 more
- PPM1F: enables, IPI with UniProtKB:P17221 PMID:11559703; IPI with UniProtKB:P34691 PMID:11559703; IPI with FEM1B PMID:11559703; IPI with ARHGEF7 PMID:11864573; 6 more
- HAS1: enables, IPI with HAS3 (occurs in Golgi apparatus; occurs in plasma membrane) PMID:25795779; IPI with HAS2 (occurs in Golgi apparatus; occurs in plasma membrane) PMID:25795779
- KMT2C: enables, IPI with NCOA6 (occurs in nucleus) PMID:12482968; IPI with NCOA6 (occurs in nucleus) PMID:17021013; IPI with WDR5 (occurs in nucleus) PMID:17500065; IPI with NCOA6 (occurs in nucleus) PMID:19047629; 8 more
- MRC2: enables, IPI with UniProtKB:P02454 PMID:26481812; IPI with PLAU PMID:7904248
- VARS1: enables, IPI with UniProtKB:P19712-PRO_0000038050 PMID:24965446; IPI with CALCOCO2 PMID:25416956; IPI with CAMK2B PMID:32296183; IPI with CAMK2A PMID:32296183
- BMPR1A: enables, IPI with BMP2 PMID:10881198; IPI with TGFBRAP1 PMID:11278302; IPI with BMP2 PMID:15064755; IPI with GDF5 PMID:16127465; 16 more
- NBPF1 (NBPF member 1): enables, IPI with KDM1A PMID:32296183
- RASSF4: enables, IPI with STK4 PMID:20562859; IPI with STK4 PMID:20920251; IPI with STK3 PMID:20920251; IPI with STK4 PMID:23455922; 12 more
- WDR27: enables, IPI with ASNS PMID:25416956
- COMT: enables, IPI with TRIP13 PMID:16189514; IPI with TRIP13 PMID:19060904; IPI with KRTAP5-9 PMID:25416956; IPI with CDC27 PMID:25416956; 78 more
- MRPL27: enables, IPI with FHL3 PMID:25416956; IPI with FHL3 PMID:32296183
- KCTD4: enables, IPI with EFHC1 PMID:25910212; IPI with EFHC1 PMID:32296183; IPI with NTAQ1 PMID:32296183; IPI with DAXX PMID:32296183
- COPS5: enables, IPI with UCHL1 (occurs in nucleus; occurs in cytoplasm) PMID:12082530; IPI with CDKN1B (occurs in nucleus; occurs in nucleolus) PMID:12082530; IPI with SMAD7 (occurs in cytoplasm) PMID:14993265; IPI with ERN1 PMID:15234121; 47 more
- BOD1L1: enables, IPI with WDR5 PMID:24981860; IPI with WDR5 PMID:27705803; IPI with WDR5 PMID:28514442; IPI with WDR5 PMID:33961781
- SURF4: enables, IPI with LMAN1 (occurs in endoplasmic reticulum-Golgi intermediate compartment) PMID:18287528; IPI with STING1 PMID:21903422; IPI with UniProtKB:Q8VCW4 PMID:21903422; IPI with STING1 PMID:29251827
- MBIP: enables, IPI with FXR2 PMID:16189514; IPI with WDR5 PMID:16189514; IPI with PPFIA1 PMID:16189514; IPI with UniProtKB:Q96HL7 PMID:16189514; 54 more
- TRIM32: enables, IPI with PDE9A PMID:16189514; IPI with UBQLN1 PMID:16189514; IPI with ATXN1 PMID:16713569; IPI with UBQLN4 PMID:16713569; 72 more
- IFT43: enables, IPI with ZMYND10 PMID:25416956; IPI with LMO2 PMID:25416956; IPI with WDR35 PMID:27932497; IPI with IFT122, WDR35 PMID:29220510; 9 more
- CLPX (caseinolytic mitochondrial matrix peptidase chaperone subunit X): enables, IPI with CLPP PMID:11923310; IPI with CLPP PMID:15522782; IPI with CLPP PMID:16115876
- CNOT3: enables, IPI with CNOT8 PMID:10637334; IPI with CAND2 PMID:12207886; IPI with UniProtKB:Q6ZQ73 PMID:12207886; IPI with CNOT2 PMID:16189514; 33 more
- SH3BP1 (SH3 domain binding protein 1): enables, IPI with TERF1 PMID:21044950; IPI with EXOC8 PMID:21658605; IPI with EXOC4 PMID:21658605; IPI with CAPZA1 PMID:22891260; 12 more
- SCGB3A1: enables, IPI with RHBDD2 PMID:32296183
- CD3D: enables, IPI with SGTB PMID:32296183
- USP29: enables, IPI with AURKB PMID:38233848
- TMEM219: enables, IPI with IGFBP3 PMID:20353938; IPI with IL13RA2 (occurs in external side of plasma membrane) PMID:27629921; IPI with IL13RA2 (occurs in external side of plasma membrane) PMID:29427412
- PROM1: enables, IPI with UniProtKB:Q8VHP6 PMID:18654668; IPI with HDAC6 PMID:23084749; IPI with NAT8 PMID:24556617; IPI with UniProtKB:Q9UHF3 PMID:24556617
- TPI1: enables, IPI with PCNA PMID:20849852; IPI with TERF1 PMID:21044950; IPI with ZP3 PMID:23355646; IPI with ZP4 PMID:23355646; 1 more
- ATOH7: enables, IPI with TCF3 PMID:31696227; IPI with TCF4 PMID:32296183
- SLC6A3 (solute carrier family 6 member 3): enables, IPI with PICK1 PMID:11343649; IPI with SNCA PMID:12958153; IPI with TOR1A PMID:15505207; IPI with DRD2 PMID:17380124; 30 more
- PTGIS: enables, IPI with CAV1 PMID:20122998
- OR5K2: enables, IPI with UniProtKB:Q6FHY5 PMID:32296183
- ACBD3 (acyl-CoA binding domain containing 3): enables, IPI with UniProtKB:O91464 PMID:22124328; IPI with UniProtKB:O91464-PRO_0000448012 PMID:22124328; IPI with UniProtKB:O91464-PRO_0000448014 PMID:22124328; IPI with UniProtKB:O91464-PRO_0000448015 PMID:22124328; 12 more
- TNFAIP1: enables, IPI with KCTD13 PMID:19615732; IPI with RHOB (occurs in endosome) PMID:19637314; IPI with CUL3 PMID:21145461; IPI with POLR1C PMID:21988832; 41 more
- ZNF236: enables, IPI with PRKAB2 PMID:32296183
- IVNS1ABP: enables, IPI with HNRNPK PMID:23825951; IPI with CUL3 PMID:25619834; IPI with KLHL20 PMID:25619834
- SLC35B2: enables, IPI with CYB5R3 PMID:32296183; IPI with ASGR2 PMID:32296183; IPI with CD69 PMID:32296183; IPI with AQP6 PMID:32296183; 10 more
- TREML1: enables, IPI with UniProtKB:P41499 PMID:15128762; IPI with TMBIM6 PMID:32296183
- DARS2 (aspartyl-tRNA synthetase 2, mitochondrial): enables, IPI with YARS2 PMID:15779907; IPI with GAPDHS PMID:28514442; IPI with HSPD1 (occurs in nucleus) PMID:28514442; IPI with HSPD1 (occurs in nucleus) PMID:29568061; 16 more
- CARS1: enables, IPI with EEF1G PMID:10908348
- TPD52L2: enables, IPI with MAL2 PMID:12963375; IPI with COQ8A PMID:32296183; IPI with ABHD5 PMID:32296183; IPI with SH3GLB1 PMID:32296183; 4 more
- POLR2G: enables, IPI with GPN1 PMID:21768307; IPI with LMO2 PMID:28514442; IPI with POLR1C PMID:32296183; IPI with EIF3D PMID:32296183; 22 more
- PPP2R2D: enables, IPI with UniProtKB:Q76S40 PMID:25544563; IPI with HSF1 PMID:25816751; IPI with IER5 PMID:25816751
- KRT37: enables, IPI with UniProtKB:A0A1B0GWI1 PMID:32296183; IPI with HGS PMID:32296183; IPI with OIP5 PMID:32296183; IPI with KRT86 PMID:32296183; 37 more
- LPXN: enables, IPI with LYN PMID:17640867; IPI with AR PMID:18451096; IPI with SRF PMID:18497331; IPI with PTK2 PMID:18497331; 47 more
- H4C7: enables, IPI with AGTRAP PMID:25416956; IPI with APOC1 PMID:32296183; IPI with RHBDD2 PMID:32296183; IPI with TMED8 PMID:32296183; 4 more
- CAPN1: enables, IPI with PTPN1 PMID:19712109; IPI with STAT3 PMID:21988832; IPI with EZR PMID:22805611; IPI with CFTR PMID:31324722; 8 more
- IGSF11: enables, IPI with UniProtKB:P31016 PMID:26595655; IPI with LXN PMID:32296183
- NOPCHAP1 (NOP protein chaperone 1): enables, IPI with RUVBL2, RUVBL1, NOP58 PMID:33367824; IPI with NOP58 PMID:33961781; IPI with NOP58 PMID:35271311
- LIME1: enables, IPI with UPK2 PMID:32296183; IPI with GOSR2 PMID:32296183; IPI with STX7 PMID:32296183; IPI with STX6 PMID:32296183; 40 more
- FOLR3: enables, IPI with UBQLN1 PMID:32296183; IPI with UniProtKB:X5D778 PMID:32296183
- SEMA3B: enables, IPI with CYSRT1 PMID:32296183; IPI with HSF2BP PMID:32296183; IPI with NOTCH2NLC PMID:32296183; IPI with KRTAP5-9 PMID:32296183; 13 more
- SIX5: enables, IPI with ATXN1 PMID:16713569
- MIPEP: enables, IPI with INA PMID:28514442; IPI with INA PMID:33961781
- ZNF71 (zinc finger protein 71): enables, IPI with ZBTB24 PMID:28514442; IPI with MAP3K20 PMID:28514442; IPI with PGRMC1 PMID:32296183; IPI with ZBTB24 PMID:32296183; 21 more
- PEX6: enables, IPI with PEX26 PMID:16257970; IPI with PEX1 PMID:16854980; IPI with PEX26 PMID:16854980; IPI with PEX1 PMID:9588209
- TSC22D4: enables, IPI with ZMYND10 PMID:16189514; IPI with MAD2L1 PMID:16189514; IPI with PIN1 PMID:16189514; IPI with PIH1D1 PMID:16189514; 60 more
- LRRC8E (leucine rich repeat containing 8 VRAC subunit E): enables, IPI with TRIM2 PMID:21516116; IPI with LRRC8A PMID:24790029; IPI with TRIM3 PMID:32296183; IPI with GPSM2 PMID:32296183; 3 more
- HPGDS: enables, IPI with MELTF PMID:25416956; IPI with ARRDC3 PMID:25416956; IPI with ABHD17A PMID:25416956; IPI with ABHD17A PMID:31515488; 4 more
- SGSM1: enables, IPI with CETN3 PMID:25416956; IPI with CETN2 PMID:25416956; IPI with CETN1 PMID:25416956; IPI with CETN1 PMID:28514442; 24 more
- SARS2: enables, IPI with NTAQ1 PMID:32296183
- DAXX: enables, IPI with PML (occurs in nucleus) PMID:10669754; IPI with PML PMID:10669754; IPI with ETS1 PMID:10698492; IPI with ETS1 (occurs in nucleus) PMID:10698492; 134 more
- SUGT1: enables, IPI with NOD1 PMID:17420470; IPI with HSP90AB1 PMID:18818696; IPI with SKP1 PMID:18818696; IPI with UniProtKB:A0A0H3NF38 PMID:21566117; 5 more
- TMEM80: enables, IPI with TMEM120B PMID:32296183; IPI with UniProtKB:A5D903 PMID:32296183; IPI with UniProtKB:A5PKU2 PMID:32296183; IPI with TNFRSF10C PMID:32296183; 60 more
- CSMD1: enables, IPI with SMAD3 (occurs in cytoplasm) PMID:22538441
- PPHLN1: enables, IPI with CCDC57 PMID:25416956; IPI with MTUS2 PMID:25416956; IPI with TSGA10 PMID:25416956; IPI with FXR1 PMID:32296183
- NIBAN2: enables, IPI with KEAP1 (occurs in cytoplasm) PMID:19615732; IPI with KEAP1 (occurs in cytoplasm) PMID:31262713
- GPD1: enables, IPI with FAM25A PMID:32296183
- MS4A10: enables, IPI with NEDD4 PMID:33961781; IPI with NEDD4 PMID:35044719
- TMEM176B: enables, IPI with TMEM176A PMID:32296183; IPI with LAMP2 PMID:32814053; IPI with PRKCA PMID:32814053; IPI with YWHAG PMID:32814053; 3 more
- WNT7A: enables, IPI with WLS PMID:22784633; IPI with WIF1 PMID:22986341; IPI with WIF1 PMID:26342861; IPI with FZD5 PMID:26908622; 7 more
- ESAM: enables, IPI with CLDN1 (occurs in endothelial cell of umbilical vein) PMID:26607202; IPI with PECAM1 (occurs in endothelial cell of umbilical vein) PMID:26607202; IPI with OCLN (occurs in endothelial cell of umbilical vein) PMID:26607202; IPI with TMBIM6 PMID:32296183; 1 more
- ODF1: enables, IPI with TCP11 PMID:21597245; IPI with KRTAP12-2 PMID:25416956; IPI with MTUS2 PMID:25416956; IPI with MTUS2 PMID:31515488; 7 more
- PDE4D: enables, IPI with ARRB2 PMID:17620599; IPI with ARRB2 PMID:19955404; IPI with UniProtKB:P26769 PMID:20664520; IPI with ARRB2 PMID:20664520; 8 more
- STK4: enables, IPI with RASSF1 PMID:14729613; IPI with RASSF5 PMID:15109305; IPI with RASSF1 PMID:15109305; IPI with RASSF5 PMID:16892067; 80 more
- LEPROT: enables, IPI with LEPR PMID:18042720; IPI with SYNGR1 PMID:32296183; IPI with TMEM50A PMID:32296183; IPI with SLC7A1 PMID:32296183; 8 more
- PUM1 (pumilio RNA binding family member 1): enables, IPI with TRIM71 PMID:23125361; IPI with DHX58 PMID:25340845; IPI with GPR37 PMID:32814053; IPI with WFS1 PMID:32814053; 3 more
- SH3PXD2A: enables, IPI with ADAM15 PMID:16374509; IPI with UniProtKB:P21575 PMID:19464300; IPI with SOS1 PMID:19464300; IPI with NOXA1 PMID:19755710; 5 more
- ASAH1: enables, IPI with NR5A1 PMID:22927646; IPI with BACE2 PMID:32814053
- PMEL: enables, IPI with MLANA PMID:15695812; IPI with UniProtKB:O52302 PMID:20374249; IPI with APOE PMID:26387950
- TAF7L: enables, IPI with NAA10 PMID:32296183
- ALOXE3: enables, IPI with GLIPR1 PMID:28514442; IPI with MORN3 PMID:28514442; IPI with YY1 PMID:32296183; IPI with ZNF76 PMID:32296183; 2 more
- CIAO2B: enables, IPI with CIAO1 PMID:16189514; IPI with ERCC2 PMID:20797633; IPI with MMS19 PMID:20797633; IPI with CIAO1 PMID:21516116; 35 more
- PTPRH: enables, IPI with GHR PMID:12907755; IPI with DHPS PMID:25416956; IPI with KRTAP10-8 PMID:25416956; IPI with EGFR PMID:28065597
- RIMS4 (regulating synaptic membrane exocytosis 4): enables, IPI with PELI1 PMID:32296183
- SOWAHB: enables, IPI with EMD PMID:32296183
- RELA: enables, IPI with NFKBIA PMID:10353611; IPI with CDKN2A PMID:10353611; IPI with NFKB1 (occurs in nucleus) PMID:10498867; IPI with NFKBIA (occurs in cytoplasm) PMID:10498867; 168 more
- ENPP7: enables, IPI with KRTAP5-9 PMID:32296183; IPI with GOLGA2 PMID:32296183; IPI with MTUS2 PMID:32296183; IPI with LRRC73 PMID:32296183; 1 more
- ADAM12: enables, IPI with FSTL3 PMID:15574124; IPI with LYN PMID:25825872; IPI with HCK PMID:25825872; IPI with SRC PMID:25825872; 29 more
- FICD: enables, IPI with HTT PMID:32814053
- DKK3: enables, IPI with SGTA PMID:32296183; IPI with KLF11 PMID:32814053; IPI with DNAJB6 PMID:32814053; IPI with BAG6 PMID:32814053
- RUBCN (rubicon autophagy regulator): enables, IPI with BECN1 PMID:19270696; IPI with PIK3C3 PMID:19270696; IPI with PIK3R4 PMID:19270696; IPI with UVRAG PMID:19270696; 33 more
- KIF22: enables, IPI with SACK1D PMID:18485706
- CSRP1 (cysteine and glycine rich protein 1): enables, IPI with CA9 PMID:32296183; IPI with REEP1 PMID:32296183
- WBP11: enables, IPI with CD2BP2 PMID:16000308; IPI with C5orf22 PMID:16189514; IPI with MCRS1 PMID:16189514; IPI with PQBP1 PMID:16713569; 24 more
- INPP4A: enables, IPI with OCRL PMID:25869668
- ASB9: enables, IPI with CKB PMID:16189514; IPI with HIF1AN PMID:16189514; IPI with CKB PMID:19060904; IPI with HIF1AN PMID:19060904; 48 more
- STX7: enables, IPI with VPS11 PMID:11382755; IPI with VPS18 PMID:11382755; IPI with VAMP8 PMID:19557002; IPI with STX4 PMID:21516116; 47 more
- ANKFY1: enables, IPI with RAB5A PMID:15328530; IPI with GABARAPL2 PMID:20562859; IPI with EHD1 PMID:22284051; IPI with EHD1 PMID:27189942; 1 more
- ROPN1L: enables, IPI with AKAP3 PMID:18421703; IPI with RSPH3 PMID:25416956; IPI with SPA17 PMID:28514442; IPI with RSPH3 PMID:31515488; 7 more
- SCAF8: enables, IPI with GOLGA2 PMID:25416956; IPI with DNPEP PMID:28514442; IPI with GOLGA2 PMID:31515488; IPI with GIGYF1 PMID:32296183; 2 more
- ACIN1: enables, IPI with SF3A2 PMID:17332742; IPI with RBM5 PMID:18951082; IPI with API5 PMID:19387494; IPI with PCBD1 PMID:20195357; 13 more
- HAAO: enables, IPI with GAD1 PMID:16189514; IPI with POT1 PMID:21044950; IPI with GAD1 PMID:25416956; IPI with GAD1 PMID:31515488; 1 more
- EXOSC7: enables, IPI with EXOSC2 (occurs in exosome (RNase complex)) PMID:11719186; IPI with EXOSC1 PMID:11812149; IPI with EXOSC1 (occurs in exosome (RNase complex)) PMID:11812149; IPI with EXOSC2 (occurs in exosome (RNase complex)) PMID:12419256; 25 more
- PLEKHA8: enables, IPI with UniProtKB:O95397 PMID:28514442; IPI with UniProtKB:O95397 PMID:33961781
- ZC3H11A: enables, IPI with MLH1 PMID:16189514; IPI with MLH1 PMID:19060904; IPI with THOC2 PMID:22928037; IPI with FOXM1 PMID:25609649; 4 more
- ZNF101: enables, IPI with ZNF16 PMID:25416956; IPI with KRTAP10-7 PMID:25416956; IPI with KRT40 PMID:25416956; IPI with MDFI PMID:25416956; 5 more
- MPC1: enables, IPI with MPC2 (occurs in mitochondrion) PMID:31145700; IPI with MPC2 (occurs in mitochondrion) PMID:32296183; IPI with MPC2 (occurs in mitochondrion) PMID:33961781; IPI with MPC2 (occurs in mitochondrion) PMID:35278701; 1 more
- DDA1: enables, IPI with CUL4A, CUL4B, DDB1 PMID:16949367; IPI with DDB1 PMID:20562859; IPI with AGTRAP PMID:25416956; IPI with CMTM5 PMID:25416956; 6 more
- THAP9: enables, IPI with UniProtKB:P0DTD1-PRO_0000449621 PMID:36217029; IPI with UniProtKB:P0DTD1-PRO_0000449633 PMID:36217029
- NAGPA: enables, IPI with AP4M1 PMID:26544806
- APMAP: enables, IPI with FAM209A PMID:32296183
- GPR183: enables, IPI with RAMP1 (occurs in plasma membrane) PMID:39083597; IPI with RAMP2 (occurs in plasma membrane) PMID:39083597; IPI with RAMP3 (occurs in plasma membrane) PMID:39083597
- GNAI3: enables, IPI with RGS10 PMID:18434541; IPI with RGS14 PMID:21988832; IPI with RGS17 PMID:25416956; IPI with GPSM3 PMID:25416956; 13 more
- MLLT1: enables, IPI with DOT1L (occurs in nucleus) PMID:20153263; IPI with AFF4 PMID:20153263; IPI with DOT1L (occurs in nucleus) PMID:20203130; IPI with AFF4 PMID:21729782; 2 more
- HNF4G: enables, IPI with ZNF629 PMID:32296183
- NMRK2: enables, IPI with LRP12 PMID:12809483
- L1CAM: enables, IPI with UniProtKB:P26040 PMID:18321067; IPI with UniProtKB:P84091 PMID:18321067; IPI with CHL1 PMID:32822567; IPI with CHL1 PMID:35922511
- CYS1: enables, IPI with UNC119B PMID:22085962; IPI with UNC119 PMID:22085962
- HLA-DRB3: enables, IPI with CALR PMID:32814053; IPI with DLST PMID:32814053; IPI with NEK7 PMID:32814053
- UROD (uroporphyrinogen decarboxylase): enables, IPI with LRATD2 PMID:25416956; IPI with POTEF PMID:28514442; IPI with PPID PMID:28514442; IPI with LRATD2 PMID:31515488; 6 more
- MGST3: enables, IPI with CCNC PMID:25416956; IPI with TFAM PMID:29568061; IPI with TMEM120B PMID:32296183; IPI with SCD PMID:32296183; 80 more
- VSNL1: enables, IPI with DTX2 PMID:16189514; IPI with FAM131C PMID:16189514; IPI with ATXN1 PMID:16713569; IPI with DTX2 PMID:25416956; 14 more
- SERPINB5: enables, IPI with IRF6 PMID:16049006; IPI with PRSS21 PMID:20211623
- MAPKAPK2 (MAPK activated protein kinase 2): enables, IPI with ELAVL1 PMID:14517288; IPI with ZFP36 PMID:15014438; IPI with HSF1 PMID:16278218; IPI with MAPK14 PMID:17255097; 18 more
- MARVELD2: enables, IPI with MARVELD3 PMID:20164257; IPI with ILDR1 PMID:23239027; IPI with PLG PMID:26822058; IPI with TJP1 PMID:28661558; 1 more
- NKRF: enables, IPI with PRKRA PMID:21900206; IPI with DHX58 PMID:21903422; IPI with DHX15 PMID:29021621; IPI with DHX15 PMID:32296183; 8 more
- HYLS1: enables, IPI with GOLGA2 PMID:25416956
- POLR1A: enables, IPI with POLR1B (occurs in nucleus) PMID:16514417; IPI with POLR1B (occurs in nucleus) PMID:19214185; IPI with ERBB2 (occurs in nucleus) PMID:21555369; IPI with TCF4 PMID:25416956; 7 more
- CFP: enables, IPI with CFHR4 PMID:22518841; IPI with MPO PMID:24355864; IPI with CRP PMID:26984957; IPI with ARMS2 (occurs in cell surface) PMID:28086806; 31 more
- H2BC13 (H2B clustered histone 13): enables, IPI with UniProtKB:P0C5Z0 PMID:32296183; IPI with AP2M1 PMID:32296183
- SLC39A3: enables, IPI with YIPF2 PMID:32296183
- OARD1: enables, IPI with PARP1 PMID:23481255; IPI with PARP10 PMID:23481255; IPI with TNKS PMID:32296183; IPI with PICK1 PMID:32296183
- PHF14: enables, IPI with KIF4A PMID:28160558; IPI with KIF4A (occurs in condensed chromosome; occurs in nucleus) PMID:28160558
- SLC2A7: enables, IPI with GRID2IP PMID:36115835; IPI with MPDZ PMID:36115835; IPI with DLG4 PMID:36115835; IPI with APBA1 PMID:36115835; 17 more
